Organism: Homo sapiens
Source: Harmonizome dataset Pathway Commons Protein-Protein Interactions
Set type: interacting protein
Association: protein-protein associations from low-throughput or high-throughput protein-protein interaction data
Measurement: association by data aggregation

Genes (1292):
IGKC, SSBP1, CYC1, RPL18, RPL6, CD80, BCLAF1, HNRNPH2, NCAPG, EPN1, CCND1, RPN1, ANXA2, ARF6, SRPK1, PI4KA, RAB43, SRSF2, NDUFA9, UHRF1, PSMB1, STX4, GNG11, STEAP3, PLEKHF2,
EIF6, RTN4RL2, RAB10, LGR5, CHMP5, RAB9A, EFTUD2, VAV3, SFT2D3, ATP6V1G1, CCNA2, UBC, COPE, TRAPPC3, CDIPT, LYN, RPS20, GNAS, GLYR1, GNL3, SKP1, HTT, CPSF6, MIF, DECR1,
TRIP12, PTPN1, NOP2, MLF2, EXOC3, RACK1, CXCR1, CLTA, CCNB1, NOP58, HCFC1, XPO1, CAB39, UPF1, RALY, GNAI3, FGF10, RSU1, RPLP0, PPP2R1A, HAUS6, IGLC1, BYSL, WDR26, IPCEF1,
LGMN, SLC30A9, FCGR2A, RAB18, ANKRD11, KIF4A, SERPINA3, CPSF7, DYNC1H1, MRPS9, CD3G, NCF2, UBE2N, CDC27, ANAPC2, THEM6, TUFM, YWHAG, SLC2A1, ATP6V1D, EIF4G1, MGST1, CA2, RPS7, SNRNP40,
SVIL, SCAMP2, HSPA8, AAR2, CD59, PSMD2, IRS4, H2BC11, FGF6, STAG1, PAFAH1B3, NISCH, CDC23, ANXA8L1, WNT3, RBM39, VAMP7, CNBP, COPB1, GNG5, YWHAB, CNN2, VPS26A, RHOT2, JAK1,
MYOF, LPAR1, SEPTIN8, GAB2, HLA-C, ACTR1A, GNAT2, RAC1, CNTN1, NUDC, RACGAP1, ITPR2, SLC25A1, TARS1, TRRAP, ACOT11, CACYBP, PLA2G4B, H1-5, RPS23, RPL7, FGF23, MKI67, ZFYVE1, AP2B1,
NAPA, MAPRE1, MYL6, CYFIP2, DNAJB11, PLCB3, WNT2B, ILKAP, SLC39A7, SPRR2A, DDX18, RPL21, SEPTIN7, PSMA5, SEC61B, RINT1, ATP5F1A, ACTR2, HACD3, YBX3, CD63, RRH, PPP1R12A, RPS3, RPS2,
ESR1, HLA-DRB1, NUP188, PPIH, IGHG1, NDUFS5, PRKAR2A, CAPRIN1, VAMP3, ACTC1, ATAD3A, BAIAP2, SSRP1, RAB7A, SCYL2, TYMS, ADRA2C, PLEC, HSPE1, ERGIC3, VPS51, CPNE3, IMMT, PDPK1, EMD,
RPL13A, ARL2, SRSF6, S100A14, TAP1, RADIL, EPB41L5, CD4, HNRNPUL1, FGF1, VPS4B, MRPS23, STX8, VTA1, HSPA5, SPRR2B, PLEKHH1, GRAP2, PPP5C, RAP1B, ERGIC1, TJP2, HDAC1, ITGB1, STXBP2,
ERBB2, CCDC50, RAB5A, TACSTD2, UNC93B1, SNPH, AP1M2, GCGR, CD247, KIF2A, FLOT2, DOCK6, CKB, WNT3A, KLC4, TXLNG, EPS8, PDS5B, BSG, SNRNP200, FZD2, GNG4, RPL3, ATP6V1B2, VAMP8,
RPS8, PIK3CA, RPS13, HAUS7, GNG8, AP2S1, PIK3C2B, XPOT, CXCR4, PHB2, SNX3, ANXA5, HSP90AB1, NUCLEOLIN, GNAI2, SHC1, SRSF1, GNAT1, SGPL1, RRAS, VTI1A, PIK3R1, EIF2B2, VCL, NME2,
GDI2, RPL23A, PIK3CB, FRMPD3, BCAP29, VDAC1, COX6B1, ATP5F1C, FGFR2, PSMD3, HAUS2, YWHAE, PSMA3, GPM6A, SRPK2, NUMA1, GRK6, DIRAS2, GFAP, RANBP17, EEF1B2, NSMCE3, CPS1, MAD1L1, TRIM69,
HNRNPK, SHOC2, GNA12, BRK1, ARL8A, CAPZB, ARAP3, GNB3, JUP, CXCL12, POP1, RPL37A, BANF1, UQCRC1, BEGAIN, TBL2, TLN2, DYNC1I2, ATP6V1B1, ADRA2A, SPAG1, MCM6, FGFR1, ADRB2, GRK7,
AP3D1, EIF4G3, CACNA1B, RCC1, KRT10, NDUFB10, MOSPD2, MYO6, RPS12, ARL6IP1, TRIM24, CASK, VPS28, MSI2, RASD1, RRP12, PAK1, FLOT1, SYK, DCTN2, GOSR1, SYNE2, SCAMP3, HSPD1, DNAJB6,
TMEM192, FGF5, HAUS4, KIF20B, EEF1A1, GNG2, ANXA11, CCNO, IDE, RIMS1, LACTB, ADAM10, GNL2, SDF4, PSIP1, NDUFS1, FSCN1, TUBG1, ABR, ECSIT, VPS33A, APC, PRNP, UBB, GGH,
PSMB6, MCC, RSF1, SEL1L, PLEKHG2, CACNA1C, NCKAP1, RPL19, LRP5, MAP2K3, FARSB, ZFPL1, VAV2, SMC4, ANXA1, SCFD2, DGKK, SWAP70, CDC37, BCR, CTNND1, COX5B, RPL36A, ADRM1, HNRNPAB,
ATG5, KIF1A, FTSJ3, RHEB, ZYX, SLC35F6, VPS29, PLEKHA5, PKP2, STAMBPL1, CHP1, SEC31A, CHMP2B, PGRMC1, STAT1, NRBP1, WASF1, DNAJA2, DDX21, ABI2, STARD10, EEF1A1P5, PGK1, VIPAS39, RBX1,
EGFR, STON2, GLRX3, DNAJC13, DNAJC5, TLN1, FOLR1, MDH2, CDK5, LARP1, PTPN11, ELAVL1, PCM1, STAM, RPS16, VAPA, LARP4, CAPZA2, MAP3K3, DHX15, RPL36, MTOR, IPO5, COG4, RPL35,
AKT2, FCGR1A, COPG1, TIMM50, FGFR1OP2, DDX54, CFL1, CACNA1D, PRKCD, FGF18, USP9X, KLB, PRPF8, WNT10A, SUMO3, ERLIN1, CTNNB1, ALDH18A1, RPS4X, MSN, CNPY3, TIMM21, GNAO1, EPS8L3, ENO1,
DHCR7, RPS5, OPN5, ACAT1, ILF3, GRIPAP1, CAPZA1, PIN1, RAB8A, ARF1, PELP1, CA4, NTM, RAP1GAP, RASD2, RASL11A, RPA2, ACTN1, GBA1, LRRFIP1, SMC1A, ARHGEF18, LRRC59, FZD8, RPL22,
LRP10, CKAP5, NOL11, RAB33B, SNCA, TRIM29, DCTN3, BAZ1B, KCNJ3, LUZP2, MYO1B, RBM28, RPS25, IST1, STAT5B, SEPTIN11, GNG3, SNAP29, ATP6V1C2, IGLC2, RPS15A, PRP4K, MCF2, DYNC1LI2, UBR4,
PPIA, HNRNPA1, GRB2, HNRNPD, CSNK2A2, GPSM1, HRAS, FGF4, NCSTN, DNAH2, MCM2, TMED10, STX5, CD3E, GRK5, RHOT1, PRMT5, FUS, HNRNPCL1, PDCL, GNA11, AGK, NOS3, ATP6V1A, MTDH,
RPL17, AKAP8, SLC3A2, NDUFB9, RPL27A, BLOC1S6, PLCG1, BIN1, MYH9, DISC1, SNX12, TXLNA, PIK3CG, ATP6V0C, IGHG3, HSP90AA1, PSMD11, WNT6, FGF17, RPLP0P6, HAUS3, RPL13, CDC5L, CYTH2, RAB5C,
AKT1, ARAP1, CACNA1G, LMO7, ESPL1, VPS25, PRKDC, MARK2, YBX1, DUSP3, CSNK1A1, SIGMAR1, RPL5, EZR, DNAJC10, LANCL1, NPTN, RPL15, GARNL3, RAB19, RPL7A, RABEP1, CHMP3, WNT5B, EIF2D,
RBM14, ARRB1, ACAP2, SPTBN2, CHD4, RPL24, URGCP, MLF1, FZD1, ADAP1, ANXA7, SCP2, COPB2, PSEN1, HAUS1, NAPG, ANP32B, G3BP1, KCNJ6, LYPLA2, SEPTIN9, BCCIP, CPNE1, OSBPL10, EEF1A2,
CACNB2, TYMP, HBG1, RPL4, NDUFV1, ABCG2, RAB35, PLCB1, TUBB, ARHGEF10L, PLEKHG3, PDCD6, STARD5, CPM, ARPC3, ATP2A3, USP8, NUDCD3, GOPC, RIPK3, ABI1, CD9, FTH1, GRK2, ULK3,
PLP1, PDIA6, GAB1, DOK1, IGKV4-1, MYO3B, CDKN1C, TMOD3, SMC3, TFRC, VDAC2, PSME3, ACTR3, SNX14, EHD1, RBBP7, CD3D, SYT2, WNT11, VTI1B, RPS6KA5, MCM4, SACM1L, IQGAP1, NUP153,
CNTRL, GNB4, SLC25A12, SLC25A5, ZWILCH, BET1, FGF2, FGF19, CKS2, WDR6, NIBAN2, PKN2, TAP2, RPL38, UQCRC2, CDC42BPB, OPN3, VAPB, YWHAQ, MAPK14, CALR, DNMBP, GOSR2, SRI, HNRNPA1L2,
HAUS8, ATP6V1H, BLOC1S5, PITPNB, HGS, LAMP2, RAPGEF4, RAN, ITPR3, CACNA2D2, FZD4, ACTN4, PIK3R6, PRKAB1, MAPK7, GSK3B, PDCD4, ARSB, SPTAN1, RICTOR, GNAI1, RAB3GAP1, DIMT1, BAZ1A, SEC61A1,
ACTBL2, PPL, PITPNA, DHX30, RPL10, CD86, FGF3, PXN, DNAJB2, AFDN, FERMT3, IGHG4, SCFD1, SAR1A, CDC42, LYAR, COMMD3, FGF8, CCNB2, SMC2, THRAP3, CHCHD3, PPP1CA, FBL, SPRR2E,
SYNJ2BP, FMR1, PRDX3, SLC25A3, MAPK11, SERPINB5, PTPN6, ANAPC7, FCGR3A, FGF7, WNT9B, AP2A1, CDK4, KLC1, EP400, SNX2, AP2M1, TUBA4A, CACNA1A, ANXA4, ATP1A1, RBMX, YWHAZ, TOM1, RHO,
PPP1R9B, CYTH3, ANXA3, GCG, U2AF2, HNRNPA0, BASP1, PHGDH, RPS3A, HNRNPA2B1, UTP3, SMAD2, EXOC1, KDELR2, CHMP4B, GRK4, GOLIM4, BCAP31, MAPK8, WASL, SPTBN4, DYNLL1, CADPS2, TOP2B, ACTB,
MAP2K4, GSN, WNT2, STXBP3, STX1B, IGLC3, F2R, LUC7L3, CENPV, CYTH1, SLC25A33, CDC25C, AARSD1, MITD1, DCTN4, EXOC5, IQGAP2, TMEM33, FGFR3, BRI3BP, VDAC3, CEP43, EHD4, MAPK1, AKT1S1,
HNRNPA3, KL, RAB14, RALB, DOCK5, PKDREJ, SNX4, ATP6V1C1, CXCR2, KPNA2, AP1G1, FZD9, UBTF, ANAPC1, FLNA, SMAD4, FZD3, YTHDF2, ITK, SCAMP1, PPP4R3A, FBN2, DIAPH1, RAB13, MAD2L1,
SCARB2, RAI14, STXBP1, MYO18A, GNG7, OPN1SW, RGS6, AIDA, CTSD, DDX3X, SGK3, NDUFA13, RAB6A, NUP205, WDR36, SOS1, PLEK2, SNF8, CDK17, CKS1B, CORO1C, CHD3, TXK, RAB23, PKMYT1,
FZD6, NEGR1, EPS15, RPL8, PHB1, FLNB, FGF20, VPS35, STX1A, ZMYM2, EEF1G, PDCD10, CXCR3, CNP, FGFR4, SRRM2, PLIN3, VCAM1, ATXN10, WNT1, GNAZ, RUVBL1, KCNJ9, DDX27, LCP2,
MTNR1A, USE1, KPNB1, IGKV1-5, RPL10A, RPL14, GAA, MCM3, PLCB2, SLC6A1, PRKAG1, SPECC1, AIFM1, ILF2, RAB2A, MTNR1B, TAGLN2, SNAP25, PPP1R7, UQCRH, WASF3, RAP1GDS1, SRM, KIF24, KLC2,
SEPTIN2, LYPD3, MYL12B, VPS36, PRDX1, RPS6, SEPTIN10, F2RL2, DKC1, DHX9, ELMO3, PALM2AKAP2, AR, VASP, TPP1, PPP2CA, WNT8B, LCK, COG3, ANPEP, G3BP2, PLS1, GPSM2, TPX2, HNRNPF,
MYO7B, DEK, RALA, ATP2A2, LAT, RSL1D1, WNT16, CACNA1E, MVP, WNT7A, RPS9, F2RL3, WNT7B, TOP1, VPS18, KRT1, KIFC1, RPL18A, EXOC7, RABL3, ATP6V0A1, SIRPA, LAMTOR1, KIF5B, IGLC6,
RTN3, PDLIM7, GNGT2, FZD7, GMPS, ARHGAP8, TBXA2R, RAB5B, GRK3, AGFG1, CANX, RAB11B, PSMA6, COX6A1, RPL11, RPSA, ATP5F1B, EXOC6, ARHGEF4, DDX17, NSF, HNRNPR, WNT4, SUMO2, RANGAP1,
MISP, SEC23A, DBN1, PPM1A, TOP2A, NR3C1, HSPA1B, ARF4, TNFAIP2, KALRN, COXFA4, ZW10, RANBP1, ALYREF, DDX6, RBBP4, STX12, STAU1, TBC1D4, SMO, CISD2, OPCML, TRAPPC4, FYN, GNG13,
ARCN1, GNG12, STX16, NUP50, SRRM1, GNG10, RPL36AL, UNC45A, GNAL, SNRNP70, NSUN2, BTK, PRAF2, SEPTIN14, VPS16, STAT3, SNRPA1, SPTBN1, CDKN1B, XPO4, EPS8L2, NAT10, SHB, ATP6V1E1, ALDOA,
CSNK2B, MACF1, LDHB, MCF2L, PLCG2, PAN2, CHMP1B, ANXA8, GBF1, INTS1, EXOC2, STX18, PYCR2, THOC2, ATP5PO, STX3, CALM1, PKP4, TEC, CD28, ALPP, PF4, DNAJA1, MYO1D, ATP9A,
EXOC4, RABL6, CCT5, VAMP1, NRAS, AARS1, ZWINT, MYO1C, EIF2B1, MAPK3, DGKQ, SEC22B, HLA-DRA, STOML2, PIK3R3, SPECC1L, RPS19, CDK1, UBASH3B, SYP, SNAP23, RAP1A, SGK1, WNT5A, VAC14,
TJP1, ESR2, EWSR1, COX6C, STIP1, TP53BP2, FGF22, GIGYF2, DNAJB8, RABAC1, ALKBH7, DNM2, EPB41L3, PFDN5, S100A16, PPP1CB, PLEKHA2, SKP2, USH1C, ITPR1, IQGAP3, BCAR1, CYFIP1, TRIM28, GOLGA2,
LGALS1, NPM1, GRK1, MAPKAPK3, SNRPD1, TALDO1, ACO2, EPB41L2, DPYSL2, KRT18, PLBD1, PLA2G4A, XPO7, ASPSCR1, UBQLN1, CHMP2A, TPI1, ARHGAP35, FNBP1L, GTPBP4, LAT2, GPRC5A, VPS4A, SCRIB, AHNAK,
NDUFS3, RUVBL2, SNU13, RRAS2, OPN1LW, ARL1, SNX5, KCNJ5, EIF4A1, DOCK1, DIDO1, OPN1MW, MYH14, ERLIN2, PDS5A, CEP76, RHOA, ATM, FZD5, RIF1, RPS26, TF, UBAP2L, SAG, ALPG,
NOP56, MRGPRX1, WASHC2A, PTH1R, WASF2, SRC, S100A11, PGAM5, EIF3B, PTK2, PTP4A1, EIF2B4, RMND1, WNT9A, HDAC4, FGD4, RAB1A, MIDEAS, SUPT16H, AKT3, MYL4, SNX1, CUX1, MRPL43, ANXA9,
PSMB2, COX5A, RAB22A, RAB21, UCHL3, RPS14, LRCH4, CACNB3, ATG7, EIF2B5, MYH10, GNGT1, RPN2, COPZ1, PPP2CB, LRP6, CSNK1A1L, PDCD6IP, PARP1, MAPK8IP3, RGR, SRSF7, GNAT3, HNRNPU, WNT10B,
PIK3R2, ANAPC4, SSR1, LIN7C, FGF9, FZD10, MYBBP1A, SLIRP, EIF2B3, HDAC5, DCTN1, PACSIN3, TNFAIP8, DSG2, ITGA4, TUBB4B, NEXN, WNT8A, PABPC1, RAP2B, PKM, OSBP, VPS33B, ASAH1, VAMP2,
CHMP1A, LAMP1, NAA15, DDX50, DDX5, EXOC8, ACSL3, IGHG2, ATP6V0D1, VAV1, HAUS5, TM9SF1, DST, GNB2, ANXA6, TCOF1, EPHA2, AFP, CLTC, HOOK1, HSPA9, HDAC2, VPS37B, STOM, LRPPRC,
PLEKHA7, STX17, SNX13, HNRNPM, ALDOC, RAB17, AVPR2, FGF16, STRAP, WEE1, BOLA2, THY1, GOLPH3, RPTOR, EPHA7, RPS24, ERRFI1

Gene list: GNB1
guanine nucleotide binding protein (G protein), beta polypeptide 1. Heterotrimeric guanine nucleotide-binding proteins (G proteins), which integrate signals between receptors and effector proteins, are composed of an alpha, a beta, and a gamma subunit. These subunits are encoded by families of related genes. This gene encodes a beta subunit. Beta subunits are important regulators of alpha subunits, as well as of certain signal transduction receptors and effectors. Alternative splicing results in multiple transcript variants. [provided by RefSeq, Sep 2013] (NCBI Entrez Gene Database, 2782)
Link: http://www.ncbi.nlm.nih.gov/gene/2782
